Organism: Caenorhabditis elegans
Source: WormEnrichr library GO Biological Process GeneRIF
Set type: genes linked to the term through PubMed papers that mention both

Genes (11):
cdc-25.1, cdk-1, dbl-1, dsh-2, egg-4, egg-5, gld-2, hsf-1, let-99, mbk-2, mig-5

Gene set: positive regulation of cell cycle (GO:0045787)
